Organism: Candidozyma auris
Source: Gene Ontology annotations
Aspect: biological process
Evidence codes: IEA electronic annotation

Genes annotated directly: acts upstream of or within, IEA (4):
B9J08_000067, B9J08_001082, B9J08_002203, B9J08_004241

GO term: mating projection actin fusion focus assembly
The aggregation, arrangement and bonding together of a set of components to form an actin fusion focus.
Identifier: GO:1904600
Synonyms: actin fusion focus formation
Parent terms: is a actin cytoskeleton organization; part of cytogamy
